Organism: Homo sapiens
Source: Harmonizome dataset HMDB Metabolites of Enzymes
Set type: metabolite
Association: protein-metabolite associations by manual literature curation
Measurement: association by literature curation

Genes (34):
- APOA1 (apolipoprotein A1)
- APOA4 (apolipoprotein A4)
- APOA5 (apolipoprotein A5)
- APOB (apolipoprotein B)
- APOC3 (apolipoprotein C3)
- APOE (apolipoprotein E)
- CD36 (CD36 molecule (CD36 blood group))
- CEL (carboxyl ester lipase)
- CES1 (carboxylesterase 1)
- CETP (cholesteryl ester transfer protein)
- CPT1A (carnitine palmitoyltransferase 1A)
- CPT1B (carnitine palmitoyltransferase 1B)
- CPT2 (carnitine palmitoyltransferase 2)
- DGAT1 (diacylglycerol O-acyltransferase 1)
- DGAT2 (diacylglycerol O-acyltransferase 2)
- LIPA (lipase A, lysosomal acid type)
- LIPC (lipase C, hepatic type)
- LIPE (lipase E, hormone sensitive type)
- LIPF (lipase F, gastric type)
- LIPG (lipase G, endothelial type)
- LPL (lipoprotein lipase)
- MGLL (monoglyceride lipase)
- MOGAT1 (monoacylglycerol O-acyltransferase 1)
- MOGAT2 (monoacylglycerol O-acyltransferase 2)
- MOGAT3 (monoacylglycerol O-acyltransferase 3)
- MTTP (microsomal triglyceride transfer protein)
- P4HB (prolyl 4-hydroxylase subunit beta)
- PLB1 (phospholipase B1)
- PNLIP (pancreatic lipase)
- PNLIPRP1 (pancreatic lipase related protein 1)
- PNLIPRP2 (pancreatic lipase related protein 2 (gene/pseudogene))
- PNPLA3 (patatin like domain 3, 1-acylglycerol-3-phosphate O-acyltransferase)
- PNPLA4 (patatin like domain 4, phospholipase and triacylglycerol lipase)
- SLC27A1 (solute carrier family 27 member 1)

Set: TG(20:3n6/18:3(9Z,12Z,15Z)/o-18:0)
Link: http://www.hmdb.ca/metabolites/HMDB53940
